Phenotype: normal mitochondrial motility
Species: Schizosaccharomyces pombe
Database: PomBase single-locus phenotype annotations
Description: A physical cellular phenotype observed in the vegetative growth phase of the life cycle in which the movement of mitochondria is normal (i.e. indistinguishable from wild type). Mitochondria normally form tips that grow and shrink stochastically.
Identifier: FYPO:0003808
Synonyms: normal mitochondrial dynamics; normal mitochondrial mobility; normal mitochondrial motility during mitotic cell cycle; normal mitochondrial motility during vegetative growth
Parent terms: is a normal subcellular component during vegetative growth

Genes whose perturbation gives this phenotype (1):
- dnm1 (dynamin-related GTPase Dnm1): dnm1delta (deletion, microscopy) PMID:19373772
